Organism: Homo sapiens
Source: miEAA, miRBase Seed family mature

microRNAs (1):
hsa-miR-32-3p

microRNA set: AAUUUAG
